Gene set: parvb
Organism: Homo sapiens
Source: Harmonizome dataset GeneRIF Biological Term Annotations
Set type: biological term
Association: gene-biological term associations from literature-supported statements describing functions of genes
Measurement: association by literature curation
parvin, beta. This gene encodes a member of the parvin family of actin-binding proteins, which play a role in cytoskeleton organization and cell adhesion. These proteins are associated with focal contacts and contain calponin homology domains that bind to actin filaments. This family member binds to alphaPIX and alpha-actinin, and it can inhibit the activity of integrin-linked kinase. This protein also functions in tumor suppression. Alternative splicing of this gene results in multiple transcript variants. [provided by RefSeq, Aug 2011] (NCBI Entrez Gene Database, 29780)

Genes (4):
ILK PARVB PNPLA3 SAMM50
